Organism: Homo sapiens
Source: Harmonizome dataset HMDB Metabolites of Enzymes
Set type: metabolite
Association: protein-metabolite associations by manual literature curation
Measurement: association by literature curation

Genes (34):
- CEL (carboxyl ester lipase)
- APOC3 (apolipoprotein C3)
- CPT1B (carnitine palmitoyltransferase 1B)
- MOGAT3 (monoacylglycerol O-acyltransferase 3)
- SLC27A1 (solute carrier family 27 member 1)
- DGAT1 (diacylglycerol O-acyltransferase 1)
- MOGAT1 (monoacylglycerol O-acyltransferase 1)
- LPL (lipoprotein lipase)
- MOGAT2 (monoacylglycerol O-acyltransferase 2)
- APOE (apolipoprotein E)
- PNLIPRP1 (pancreatic lipase related protein 1)
- CES1 (carboxylesterase 1)
- APOB (apolipoprotein B)
- CPT1A (carnitine palmitoyltransferase 1A)
- DGAT2 (diacylglycerol O-acyltransferase 2)
- CD36 (CD36 molecule (CD36 blood group))
- MTTP (microsomal triglyceride transfer protein)
- PNLIPRP2 (pancreatic lipase related protein 2 (gene/pseudogene))
- LIPE (lipase E, hormone sensitive type)
- PNPLA4 (patatin like domain 4, phospholipase and triacylglycerol lipase)
- PLB1 (phospholipase B1)
- CETP (cholesteryl ester transfer protein)
- APOA4 (apolipoprotein A4)
- LIPC (lipase C, hepatic type)
- APOA1 (apolipoprotein A1)
- LIPG (lipase G, endothelial type)
- LIPA (lipase A, lysosomal acid type)
- APOA5 (apolipoprotein A5)
- P4HB (prolyl 4-hydroxylase subunit beta)
- CPT2 (carnitine palmitoyltransferase 2)
- PNPLA3 (patatin like domain 3, 1-acylglycerol-3-phosphate O-acyltransferase)
- PNLIP (pancreatic lipase)
- MGLL (monoglyceride lipase)
- LIPF (lipase F, gastric type)

Gene set: TG(14:0/20:3n6/20:5(5Z,8Z,11Z,14Z,17Z))
Link: http://www.hmdb.ca/metabolites/HMDB42627
